# chemosensory neuron

Organism: Drosophila melanogaster
Source: FlyBase phenotype annotations (phenotypic class, or the anatomical structure affected)

Any neuron that is capable of some detection of chemical stimulus that is part of sensory perception.

Genes whose perturbation gives this phenotype (1):
- sm (smooth): sm<05338> PMID:15676023

Further genes annotated to more specific terms (58):
- acj6 (abnormal chemosensory jump 6)
- Aldh (Aldehyde dehydrogenase)
- amos (absent MD neurons and olfactory sensilla)
- Ance-3 (Ance-3)
- ATP8B (ATPase 8B)
- aux (auxilin)
- Bacc (Bacchus)
- CadN (Cadherin-N)
- CaMKI (Calcium/calmodulin-dependent protein kinase I)
- Cbp53E (Calbindin 53E)
- CG42260 (uncharacterized protein)
- Csp (Cysteine string protein)
- D (Dichaete)
- drl (derailed)
- drpr (draper)
- Dscam1 (Down syndrome cell adhesion molecule 1)
- Fili (Fish-lips)
- fru (fruitless)
- Galphaq (G protein alpha subunit q)
- Galphas (G protein alpha subunit s)
- Ggamma30A (G protein gamma subunit 30A)
- Gr43a (Gustatory receptor 43a)
- Gr64a (Gustatory receptor 64a)
- ham (hamlet)
- Ir25a (Ionotropic receptor 25a)
- Ir60b (Ionotropic receptor 60b)
- Ir76b (Ionotropic receptor 76b)
- Ir8a (Ionotropic receptor 8a)
- kug (kugelei)
- lace (lace)
- Lrp4 (LDL receptor related protein 4)
- lush (lush)
- mam (mastermind)
- milt (milton)
- mir-279 (mir-279 stem loop)
- msi (musashi)
- NPFR (Neuropeptide F receptor)
- nub (nubbin)
- Or42a (Odorant receptor 42a)
- Or47b (Odorant receptor 47b)
- Or83c (Odorant receptor 83c)
- Orco (Odorant receptor co-receptor)
- Osi8 (Osiris 8)
- pdm3 (pou domain motif 3)
- PlexB (Plexin B)
- ppk23 (pickpocket 23)
- PRL-1 (PRL-1 phosphatase)
- pros (prospero)
- psidin (phagocyte signaling impaired)
- rn (rotund)
- Sema1a (Semaphorin 1a)
- Sema2b (Semaphorin 2b)
- smo (smoothened)
- Snmp1 (Sensory neuron membrane protein 1)
- Spt-I (Serine palmitoyltransferase subunit I)
- Tbh (Tyramine beta hydroxylase)
- Toll-6 (Toll-6)
- Wnt5 (Wnt oncogene analog 5)

Identifier: FBbt:00005922
Parent terms: is a sensory neuron; is a chemosensory system neuron
Child terms with annotated genes: olfactory receptor neuron (49); gustatory receptor neuron (8); pheromone-sensing neuron (17); carbon dioxide sensitive neuron (5)
